Organism: Sus scrofa
Source: Gene Ontology annotations
Aspect: biological process
Evidence codes: ISS sequence or structural similarity

Genes annotated directly (1):
- SUMO1 (small ubiquitin like modifier 1): involved in, ISS

GO term: negative regulation of action potential
Any process that stops, prevents, or reduces the frequency, rate or extent of action potential creation, propagation or termination. This typically occurs via modulation of the activity or expression of voltage-gated ion channels.
Identifier: GO:0045759
Synonyms: down regulation of action potential; down-regulation of action potential; downregulation of action potential
Parent terms: is a negative regulation of biological process; is a regulation of action potential
Regulates: negatively regulates action potential
